Organism: Homo sapiens
Source: miEAA, miRPathDB GO Biological process mature

microRNAs (14):
hsa-miR-125b-5p hsa-miR-3659 hsa-miR-34a-3p hsa-miR-29b-3p hsa-miR-493-3p hsa-miR-1-3p hsa-miR-3690 hsa-miR-451a hsa-miR-221-3p hsa-miR-125a-5p hsa-miR-34a-5p hsa-miR-574-3p hsa-miR-125b-1-3p hsa-miR-146a-5p

microRNA set: protein complex oligomerization
